Structure: auditory capsule
Species: Danio rerio
Database: Alliance of Genome Resources curated wild-type expression
Description: Bilaterally paired cartilage encasing the semicircular canals of the inner ear.
Identifier: ZFA:0001500
Synonyms: otic capsule
Parent terms: is a chondrocranium cartilage; part of neurocranium
Aspect: zebrafish anatomy

Genes expressed here (7):
- dre-mir-183 (microRNA 183): (Larval:Day 5, RNA in situ) PMID:17711588
- dnmt3ab (DNA methyltransferase 3 alpha b): (Pharyngula:Prim-5, RNA in situ) PMID:24509247
- col9a2 (collagen type IX alpha 2 chain): (Larval:Day 5, RNA in situ) PMID:23159952; (Larval:Protruding-mouth, RNA in situ) PMID:23159952
- col2a1a (collagen, type II, alpha 1a): (Larval:Protruding-mouth, RNA in situ) PMID:23410941
- col11a2 (collagen, type XI, alpha 2): (Larval:Protruding-mouth, RNA in situ) PMID:30249781
- gsc (goosecoid): (Hatching:Long-pec, RNA in situ) PMID:23410941
- creb3l2 (cAMP responsive element binding protein 3 like 2): (Pharyngula:Prim-25, RNA in situ) PMID:21729877; (Hatching:Long-pec, RNA in situ) PMID:21729877; 1 more
